microRNA set: GO0030890 positive regulation of b cell proliferation
Species: Rattus norvegicus
Database: miEAA, miRWalk GO mature

microRNAs (6):
- rno-miR-208a-3p
- rno-miR-127-3p
- rno-miR-21-5p
- rno-miR-16-5p
- rno-miR-15b-5p
- rno-miR-1-3p
